Organism: Homo sapiens
Source: Harmonizome dataset HMDB Metabolites of Enzymes
Set type: metabolite
Association: protein-metabolite associations by manual literature curation
Measurement: association by literature curation

Genes (16):
- ABCB1 (ATP binding cassette subfamily B member 1)
- ABCB11 (ATP binding cassette subfamily B member 11)
- ABCC1 (ATP binding cassette subfamily C member 1 (ABCC1 blood group))
- ABCC2 (ATP binding cassette subfamily C member 2)
- ABCC6 (ATP binding cassette subfamily C member 6)
- ABCG2 (ATP binding cassette subfamily G member 2 (JR blood group))
- CYP1A1 (cytochrome P450 family 1 subfamily A member 1)
- CYP1A2 (cytochrome P450 family 1 subfamily A member 2)
- CYP1B1 (cytochrome P450 family 1 subfamily B member 1)
- CYP3A4 (cytochrome P450 family 3 subfamily A member 4)
- CYP3A5 (cytochrome P450 family 3 subfamily A member 5)
- POR (cytochrome p450 oxidoreductase)
- SLC22A2 (solute carrier family 22 member 2)
- TOP2A (DNA topoisomerase II alpha)
- TOP2B (DNA topoisomerase II beta)
- XDH (xanthine dehydrogenase)

Gene list: Daunorubicin
A natural product found in Actinomadura roseola. (Chemical Entities of Biological Interest Ontology, CHEBI_41977)
Link: http://www.hmdb.ca/metabolites/HMDB14832
